H3K4me1 limb mm9
Mus musculus, Enrichr library ENCODE Histone Modifications 2015

Set type: genes marked by a histone modification in a cell type, from ChIP-seq
Resource: http://genome.ucsc.edu/ENCODE/downloads.html

Genes (2000):
0610040F04Rik, 1110036E04Rik, 1500012K07Rik, 1600002D24Rik, 1600014C10Rik, 1600019K03Rik, 1600020E01Rik, 1700001L05Rik, 1700003E16Rik, 1700008O03Rik, 1700016H13Rik, 1700017G19Rik, 1700017J07Rik, 1700020N18Rik, 1700023C21Rik, 1700024G13Rik, 1700028D13Rik, 1700029H14Rik, 1700031M16Rik, 1700031P21Rik, 1700034J05Rik, 1700036G14Rik, 1700039E22Rik, 1700042O10Rik, 1700045I19RIK,
1700054A03Rik, 1700057H15Rik, 1700069P05Rik, 1700092C10Rik, 1700113H08Rik, 1700121N20Rik, 1700126H18Rik, 1810013A23Rik, 1810034E14Rik, 2010009K17Rik, 2010106C02Rik, 2010310C07Rik, 2200002D01Rik, 2210408F21Rik, 2310030G06Rik, 2310065F04Rik, 2310069B03Rik, 2310069G16Rik, 2410004I01Rik, 2410124H12Rik, 2610016A17Rik, 2610028E06Rik, 2700046A07Rik, 2700070H01Rik, 2700089I24Rik,
2810429I04Rik, 2900057B20Rik, 3100003L05Rik, 3200001D21Rik, 4833412C05Rik, 4833422C13Rik, 4833428L15Rik, 4921504E06Rik, 4930444F02Rik, 4930444P10Rik, 4930447C04Rik, 4930447N08Rik, 4930452A19Rik, 4930455H04Rik, 4930480M12Rik, 4930522O17Rik, 4930523C07Rik, 4930524C18Rik, 4930525G20Rik, 4930567H12Rik, 4930568G15Rik, 4930579G18Rik, 4930593C16Rik, 4931429P17Rik, 4932435O22Rik,
4933400C23Rik, 4933401H06Rik, 4933407G14Rik, 4933407L21Rik, 4933413J09Rik, 4933416M06Rik, 4933427I22Rik, 4933432I09Rik, 4933433H22Rik, 4933436E23Rik, 4933440M02Rik, 5430403N17Rik, 5430440P10Rik, Grp, 5530401A14Rik, 5730409E04Rik, 5730420D15Rik, 5830432E09Rik, 6330409D20Rik, 6820408C15Rik, 8430423G03Rik, 9130019P16Rik, 9230009I02Rik, 9230112J17Rik, 9330117O12Rik,
9530026F06Rik, 9530026P05Rik, 9530036O11Rik, 9530052E02Rik, 9530059O14Rik, 9530080O11Rik, 9630028B13Rik, A230020J21Rik, A230077H06Rik, A2m, A330032B11Rik, A330040F15Rik, A330102I10Rik, A3galt2, A430035B10Rik, A430093F15Rik, A530006G24Rik, A630023A22Rik, A630095N17Rik, A730043L09Rik, A930003O13Rik, A930016O22Rik, Aass, Abca12, Abcb1a,
Abcb1b, Abcc6, Abcc9, Abcg3, Abhd14b, Abhd15, Abi3, Abr, Acan, Acat3, Acbd7, Ace, Acot11, Acsbg1, Acsl5, Acta2, Actc1, Actl6b, Actn2, Actn3, Actrt3, Adad1, Adam11, Adam2, Adam3,
Adamts13, Adamts4, Adamtsl4, Adap2, Adcy6, Adgb, Adgrf1, Adgrg5, Adgrl4, Adgrv1, Adh1, Adig, Adipor2, Adm, Adm2, Adprhl1, Adra2c, Adrb2, Adtrp, Aff3, Ager, Agr2, Agr3, Agt, Agtr1a,
Agtr1b, AI314831, AI836003, AI847159, Aicda, Ak7, Ak8, Akap19, Akap6, Akna, Aktip, Aldh1a3, Aldh1b1, Aldh2, Aldh3b2, Aldh3b3, Aldoa, Alkal1, Alkal2, Alox12b, Alox5, Amer3, Amigo3, Amn, Ampd2,
Ampd3, Amph, Amt, Angptl7, Ank2, Ankmy1, Ankrd1, Ankrd34b, Ankrd35, Ankrd45, Ankrd60, Ankrd63, Anks1b, Ano2, Ano3, Ano5, Ano9, Anxa13, Anxa3, Aox2, Aox3, Ap1g2, Ap1m2, Ap3b2, Apba2,
Apbb1ip, Aplnr, Apoc1, Apoe, Aqp7, Aqp9, Arap1, Arap3, Areg, Arhgap18, Arhgap24, Arhgap32, Arhgap36, Arhgap4, Arhgap8, Arhgef10l, Arhgef15, Arhgef26, Arhgef3, Arhgef37, Arhgef38, Arid3b, Art3, Art4, Art5,
Asb10, Asb17os, Ascl5, Asgr2, Asic3, Asl, Aspdh, Asphd1, Asprv1, Atcay, Atoh1, Atp12a, Atp2c1, Atp6v0e2, Atp6v1c2, Atp6v1g2, Atp7b, Atp8b3, Avpr1b, AY512915, Azgp1, B020018J22Rik, B230312C02Rik, B3galt4, B3galt5,
B3gnt8, B4galnt2, B930092H01Rik, Barx1, Batf, BB031773, BB123696, Bbs2, BC026585, BC048546, BC051628, BC055111, BC061194, Bcas1, Bcas3os1, Bcat1, Bco1, Bco2, Bdkrb2, Bhlha15, Bhlhe23, Birc3, Bmerb1, Bmp3, Bmp8a,
Bmp8b, Bmpr1b, Bmx, Bphl, Bpi, Bsnd, Bst1, Bst2, Bsx, Btbd17, Btbd19, C130074G19Rik, C1qb, C1qtnf1, C1qtnf3, C1qtnf5, C1rl, C2cd4a, C2cd4b, C2cd4d, C8g, Ca10, Ca13, Ca14, Ca15,
Ca6, Cacna1i, Cacna2d4, Cacnb2, Cacnb3, Calca, Calcrl, Calml4, Camp, Capn1, Carinh, Casp6, Cast, Catsperd, Catsperz, Cav3, Cavin2, Cbfa2t3, Cbs, Ccbe1, Ccdc116, Ccdc121, Ccdc160, Ccdc17, Ccdc180,
Ccdc190, Ccdc24, Ccdc3, Ccdc39, Ccdc68, Ccdc81, Ccdc83, Ccdc9b, Ccer2, Ccin, Cckbr, Ccl12, Ccl2, Ccn6, Cd200, Cd300lb, Cd46, Cd55b, Cd80, Cd93, Cda, Cdh1, Cdh13, Cdh20, Cdhr1,
Cdhr5, Cdk15, Cdk18, Cdkl1, Cdkn2a, Cdkn2b, Cdx2, Celf2, Celsr3, Cend1, Cerkl, Cers3, Cfap100, Cfap144, Cfap157, Cfap161, Cfap206, Cfap263, Cfap276, Cfap43, Cfap52, Cfap53, Cfap90, Cfap91, Cfap95,
Cfap97d2, Cfi, Cftr, Cgas, Cgref1, Ch25h, Chac1, Chad, Chmp4c, Chp2, Chrm2, Chrna6, Chrna9, Chrnb1, Chrnb2, Chrnb4, Chrnd, Chrng, Chst4, Cib4, Cibar1, Cibar2, Cidea, Cilp, Cimap1d,
Cimip2b, Cited4, Ckmt1, Clcnka, Cldn11, Cldn16, Cldn19, Cldn2, Cldn22, Cldn23, Cldn6, Cldn9, Clec11a, Clec1a, Clec3a, Clic3, Clic5, Clip4, Clnk, Clpsl2, Clrn1, Clvs2, Clxn, Cmklr2, Cmtm5,
Cmya5, Cnfn, Cnksr1, Cntn5, Col10a1, Col15a1, Col17a1, Col19a1, Col22a1, Col4a3, Col4a4, Col5a3, Col6a4, Col6a5, Col6a6, Col7a1, Comp, Cox7a1, Coxfa4l3, Cplx3, Cpne7, Cpq, Cpsf4l, Cpt1b, Cracd,
Crb1, Creg2, Crhr1, Crip1, Crispld1, Cryaa, Cryba2, Crybb1, Crygb, Crygn, Csf3r, Csrnp1, Csrp3, Ctla4, Ctsa, Ctsc, Ctxn2, Ctxnd1, Cutal, Cxcl1, Cxcl11, Cxcl15, Cxcl2, Cxcl3, Cxcr2,
Cyb5r2, Cyfip2, Ahrr, Cyp1a2, Cyp24a1, Cyp26a1, Cyp27a1, Cyp2d22, Cyp2j13, Cyp2j9, Cyp2s1, Cyp4f13, Cyp4f14, Cyp4f39, Cyp4x1, Cys1, Cysltr1, Cytip, Cyyr1, D030028A08Rik, D130043K22Rik, D230030E09Rik, D530049I02Rik, D5Ertd605e, D630023F18Rik,
D630029K05Rik, D7Ertd443e, D930032P07Rik, Dalrd3, Dapk2, Dapp1, DBC1, Dbhos, Dbx2, Ddit4l, Ddx43, Ddx60, Cr2, Dennd1c, Dennd4b, Deup1, Dgcr6, Dgkb, Dhdh, Dhrs7c, Dhrs9, Hrh2, Dio1, Diras1, Dkk3,
Dkkl1, Dleu7, Dlk1, Dlk2, Dmbx1, Dmc1, Dmpk, Dmrt2, Dmrta2, Dmrtc2, Dmtn, Dnaaf11, Dnaaf2, Dnah1, Dnah10, Dnajc22, Dnali1, Dnm3, Dnmt3l, Doc2g, Dok3, Dpep1, Dpp10, Dpp4, Dpp6,
Dpp7, Dpy19l2, Drc10, Drc2, Drd4, Dsc2, Dsc3, Dsg2, DUSP13, Dusp28, Dydc1, Dynlrb2, E130006D01Rik, E130112N10Rik, E130114P18Rik, E130215H24Rik, E130310I04Rik, E230025N22Rik, E330017L17Rik, E430016F16Rik, Eci3, Ect2l, Edn1, Efcab12, Efcab6,
Efemp1, Egf, Egfem1, Lbp, Ehhadh, Eif4e, Elapor1, Elavl2, Elf3, Elf4, Ell3, Elovl3, En1, Eno2, Enpp3, Enpp5, Epb41l4a, Epcam, Epcip, Epha6, Ephx2, Ephx3, Epn3, Epo, Ereg, Erich2,
Erich6b, Erln, Esm1, Espnl, Esr2, Esyt3, Ethe1, Etnppl, Evpl, Exoc3l4, Extl1, F11r, F5, F830045P16Rik, F930015N05Rik, Fabp3, Fabp7, Fads6, Fam107a, Fam162b, Fam163a, Fam170b, Fam180a, Fam186a, Fam187b,
Fam20a, Fam217a, Fam221b, Fam246a, Fam25a, Fam3b, Fam3d, Fam78a, Fam81a, Fam89a, Fancd2os, Fancl, Far2, Fas, Fat2, Fbln7, Fbp1, Fbp2, Fbxl22, Fbxo16, Fbxo39, Fcgrt, Fendrr, Fer1l4, Fgf1,
Fgf14, Fgf15, Fgf17, Fgf22, Fgf23, Fgfr2, Fgfr4, Fibcd1, Fignl2, Filip1l, Flt3, Fmn1, Fmo1, Fmo5, Fn3k, Fndc1, Folh1, Foxa3, Foxd3, Foxi3, Foxl2os, Foxn1, Foxred2, Frem3, Frmd4a,
Frmpd1os, Fsd2, Fsip1, Fstl5, Fut9, Fxyd2, Fxyd5, Fxyd6, Fyb1, Fyb2, G0s2, G630055G22Rik, Gabra1, Gabrb2, Gabrb3, Gabrd, Gabrg3, Gad1os, Gad2, Gal, Galnt6, Galntl5, Galr1, Gap43, Garin1a,
Gas2l2, Gas7, Gata3un, Gata4, Gbgt1, Gca, Gcgr, Gchfr, Gcnt2, Gdf7, Gdpd2, Gdpd4, Gfi1b, Gfra3, Ggt5, Ghsr, Gimap5, Gipc2, Gipr, Gjb3, Gjb5, Gldc, Gldn, Gldnos, Glp1r,
Glt1d1, Glt6d2, Glt8d2, Gm10248, Gm10445, Gm10584, Gm10640, Gm10649, Gm1110, Gm11201, Gm11468, Gm11529, Gm13446, Gm13629, Gm14204, Gm15179, Gm15408, Gm15417, Gm1587, Gm16287, Gm1653, Gm16702, Gm16897, Gm16938, Gm1720,
Gm17762, Gm17830, Gm20063, Gm20187, Gm20257, Gm20556, Gm20743, Gm266, Gm2762, Gm3716, Gm3985, Gm4262, Gm4489, Gm4827, Gm4861, Gm5083, Gm5111, Gm5134, Gm53, Gm5535, Gm5878, Gm6260, Gm6878, Gm6936, Gm6994,
Gm7457, Gm7854, Gm805, Gm8439, Gm973, Gm9895, Gmfg, Gnb3, Gne, Gng11, Gng13, Gngt2, Got1l1, Gpa33, Gpd1, Gpha2, Gpihbp1, Gpr101, Gpr12, Gpr143, Gpr156, Gpr15lg, Gpr165, Gpr176, Gpr3,
Gpr35, Gpr39, Gpr52, Gpr62, Gpx7, Gramd4, Grb7, Grin3b, Grip2, Grk1, Grm3, Grm8, Gsap, Gse1, Gstm2, Gstm3, Gstm4, Gstm6, Gstt2, Gtf2a1l, Gucy2c, Gulo, H1f5, H1f8, H2-Eb2,
H2-K1, H2-Q10, H2-T11-ps, H2bc27, Hapln3, Hapln4, Has1, Has3, Hdac7, Hdx, Hectd2os, Henmt1, Heph, Hes7, Heyl, Hhat, Hhatl, Hhipl1, Hid1, Hipk4, Hkdc1, Hmgcs2, Hnf4g, Hoatz, Hoga1,
Hormad2, Hoxa6, Hoxb13, Hoxb6, Hoxb9, Hoxc11, Hoxd11, Hoxd3os1, Hps1, Hpse, Hpse2, Hrc, Hrh1, Hsd17b14, Hspa1l, Hspb2, Hspb3, Hspb6, Hspb9, Htr2a, Htr3a, Htr4, Htr5a, Htr6, Htra1,
Htra4, Hvcn1, Hydin, I730028E13Rik, I730030J21Rik, Ica1, Ido2, Ifi30, Ifi35, Ifi44, Ifi44l, Ifitm7, Igf2, Igsf1, Igsf5, Ikbke, Ikzf3, Ikzf4, Il10ra, Il11, Il12rb2, Il15, Il17re, Il1rn, Il20rb,
Il27ra, Il2rg, Il31ra, Il4ra, Ildr1, Ina, Inf2, Inha, Inmt, Inpp5b, Inpp5d, Inpp5j, Insm2, Ip6k2, Ip6k3, Iqsec3, Irag1, Irag2, Irak3, Irf6, Irf9, Itga1, Itga4, Itgb4, Itgb6,
Itgb8, Itgbl1, Itih2, Itih5, Iyd, Jakmip3, Jcad, Jhy, Jph2, Kalrn, Kbtbd11, Kbtbd12, Kcna1, Kcna10, Kcna6, Kcnb1, Kcnc2, Kcnc4, Kcnd2, Kcnh3, Kcnh4, Kcnh6, Kcnh7, Kcnip1, Kcnip2,
Kcnip4, Kcnj10, Kcnj13, Kcnj5, Kcnj6, Kcnmb1, Kcnmb3, Kcnn4, Kcnq1, Kcns1, Kcns2, Kcns3, Kcnt2, Kcnv2, Kctd16, Rbp2, Khdrbs2, Kif19a, Kl, Klc3, Klhl31, Klhl34, Klhl38, Klhl42, Klk4,
Klk8, Klk9, Kncn, Knstrn, Kremen2, Krt17, Krt18, Krt20, Krt222, Krt23, Krt39, Krt5, Krt75, Krt77, Krt83, Krt84, Krt9, Krtap10-33, Krtap10-34, Krtap14, Krtap17-1, Kynu, L3mbtl1, Lactb2, Lama2,
Lama4, Lamc2, Lamc3, Laptm5, Larp1b, Lax1, Ldoc1, Lep, Lgals7, Lgals9, Lhcgr, Lhfpl5, Lhx4, Liat1, Lims2, Lin7a, Lingo4, Lipg, Liph, Lmna, Lmntd2, Lmtk3, Lmx1a, Lnx1, LOC100503496,
LOC666331, Loxl2, Lpar5, Lpin3, Lrat, Lrif1, Lrmda, Lrrc24, Lrrc34, Lrrc38, Lrrc3b, Lrrc3c, Lrrc43, Lrrc4b, Lrrc52, Lrrc7, Lrrc71, Lrrc8e, Lrrd1, Lrrn3, Lrrn4cl, Lrrtm2, Lrrtm4, Lrtm2, Lsmem1,
Ltbp4, Lum, Ly6e, Ly6g6d, Ly86, Lypd2, Mab21l3, Mab21l4, Madcam1, Magee1, Mal2, Man2b2, Mansc1, Mansc4, Map3k6, Map4k1, Mapk12, Mapk15, Mapk8ip1, Marchf4, Matk, Matn4, Mc3r, Mc5r, Mcoln2,
Mctp1, Mcub, Mdfic2, Mdga2, Medag, Mef2b, Mei1, Meioc, Meis1, Melk, Meltf, Hgf, Mfap5, Mfrp, Mfsd2b, Mfsd6l, Mgmt, Mgst2, Minar2, Mir124a-1, Mir124a-1hg, Mir125a, Mir127, Mir128-2, Mir129-2,
Mir130b, Mir135b, Mir137, Mir138-2, Mir140, Mir145a, Mir149, Mir17, Mir18, Mir181c, Mir183, Mir1895, Mir191, MIR193, Mir1936, Mir1941, Mir1947, Mir1949, Mir1951, Mir1956, Mir199a-1, Mir19a, Mir202, Mir214, Mir219a-2,
Mir23a, Mir301, Mir3058, Mir3067, Mir3069, Mir3071, Mir3075, Mir3085, Mir3088, Mir3089, Mir3092, Mir3097, Mir3107, Mir3109, Mir3110, Mir344f, Mir365-1, Mir370, Mir375, Mir3971, Mir503, Mir5114, Mir5129, Mir5135, Mir615,
Mir671, Mir677, Mir694, Mir721, Mir874, Mir9-1, Mira, Mirt2, Misp, Mkrn2os, Mlph, Mmd2, Mmp28, Mmp9, Mnmip1, Mnx1, Mocos, Moxd1, Mpl, Mpp4, Mpzl2, Mrgpre, Mroh7, Ms4a10, Msgn1,
Msmp, Msx3, Mtag2, Mtcl3, Mtfr1, Mtnr1a, Mtus2, Muc1, Muc20, Mvb12b, Mx1, Myadm, Mybpc1, Myd88, Myh11, Myh7b, Myl1, Myl9, Mylk, Mylk2, Mymx, Myo16, Myo3a, Myo3b, Myog,
Myom1, Myoz2, Myoz3, Myzap, Naalad2, Nadk, Naif1, Nalf1, Nanos3, Nat8l, Nav2, Nav3, Ncan, Ndst4, Ndufa13, Necab1, Necab3, Nedd9, Neil1, Neil2, Nell2, Neto1, Neurl3, Neurod1, Neurog1,
Neurog3, Nfatc2, Nfe2, Nhlh1, Nipal4, Nkx1-2, Nkx2-2os, Nkx2-3, Nkx2-6, Nkx3-2, Nkx6-1, Nkx6-3, Nlgn2, Nmbr, Nme8, Nmu, Nmur2, Nnmt, Nobox, Noto, Notum, Noxa1, Npffr2, Nphs1os, Npr1,
Npw, Npy1r, Npy4r, Nqo1, Nqo2, Nr2e1, Nr2f1os, Nr3c2, Nrg4, Nrgn, Nrn1l, Nron, Nrp1, Nrros, Nrsn1, Nsd1, Nsun7, Nt5c1a, Nt5el, Ntf3, Ntn5, Ntrk2, Nuak2, Nudt12, Nxpe2,
Nxpe4, Nxph2, Nyap1, Oacyl, Oasl1, Oca2, Ocln, Odad2, Odad4, Olfml2a, Olig2, Opcml, Oplah, Or13p4, Osbp2, Osgin1, Osmr, Otoa, Otop3, Otor, Otx2os1, Ovol1, Oxct2a, Oxct2b, Oxtr,
P2rx1, P2rx2, P2rx5, P2ry14, P2ry6, Pabpn1l, Padi1, Padi3, Pak6, Panx3, Papln, Paqr5, Paqr7, Parp9, Parvb, Pbld1, Pcbd1, Pcdh12, Pcdh15, Pcdhac1, Pcdhb1, Pcgf6, Pcnx2, Pcsk1n, Pdcl2,
Pde11a, Pde4a, Pde4b, Pde4d, Pde4dip, Pde6c, Pdgfrl, Pdia2, Pdk4, Pdlim1, Pdlim3, Pdxk-ps, Pdyn, Pdzd2, Pdzk1ip1, Pdzrn4, Pecam1, Pf4, Pfkp, Pfn3, Pgap6, Pgcka1, Ggt1, Pgm5, Phf11d,
Phlda2, Pierce1, Pigz, Pik3ip1, Pip5kl1, Pipox, Pitx2, Pitx3, Piwil2, Pkhd1l1, Pak1, Pkn3, Pkp1, Pla2g2e, Pla2g3, Platr22, Plb1, Plch2, Pld4, Plekha6, Plekha7, Plekhd1, Plekhg5, Plekhg6, Plk5,
Plpp4, Pls1, Plxna4os1, Pm20d1, Pnliprp2, Pnma1, Pnmt, Pnoc, Pnpla1, Podnl1, Pof1b, Pon1, Pon3, Popdc2, Postn, Pou1f1, Pou2f3, Ppargc1a, Ppef2, Ppfibp2, Ppp1r17, Ppp1r3b, Ppp1r3e, Ppp1r3g, Ppp1r42,
Ppp2r2a, Ppp2r2cos, Prdm8, Prdm9, Prg2, Prkar1b, Prkcq, Prkg1, Procr, Prok2, Prox2, Prr15, Prr15l, Prrg2, Prrt2, Prrt3, Prss35, Prss38, Prss41, Prss44, Prune2, Prx, Psd4, Pstpip1, Ptch2,
Pter, Ptf1a, Ptgir, Ptgs1, Ptgs2, Ptgs2os, Ptk2b, Ptpn3, Ptprn2, Ptprr, Ptx4, Pvalb, Pvr, Pvt1, Pygm, Qrfpr, Qrfprl, Qrich2, Rab17, Rab19, Rab20, Rab25, Rab27a, Rab32, Rab36,
Rab37, Rab7b, Rag1, Rai2, Rap1gap, Rarres1, Rarres2, Rasd1, Rasd2, Rasgrf1, Rasgrf2, Rasgrp2, Rasgrp3, Rasl12, Rassf1, Rassf6, Rassf9, Rbm43, Rbm46, Rbms2, Rbpjl, Dsc1, Rcan2, Rd3, Reep6,
Rem1, Rem2, Renbp, Rerg, Ret, Rflna, Rfx6, Rfx8, Rgl3, Rgs14, Rgs4, Rgs5, Rgsl1, Rhbdl2, Rhbg, Rhcg, Rhoh, Rhox8, Ribc2, Ric3, Rims2, Rims3, Rin1, Rin2, Cck,
Ripor3, Rit2, Rlbp1, Rmdn2, Rmst, Rnd1, Rnf112, Rnf144b, Rnf152, Rnf17, Rnf207, Rnf39, Rnf43, Rom1, Rpl39l, Rpp25, Rps6kl1, Rptoros, Rsph1, Rsph6a, Rsph9, Rtbdn, Rtkn, Rtl1, Rtp4,
Rxfp4, S100a14, S100a16, S100a8, S100b, Sack1c, Sack1f, Sack1g, Sall4, Sardh, Satb1, Saxo4, Sbk2, Scara5, Scarna13, Scel, Scg3, Scg5, Scgn, Scimp, Scn10a, Scn11a, Scn1a, Scn9a, Scnn1b,
Scrg1, Sct, Scube2, Sec14l2, Sec14l3, Sec14l4, Sec14l5, Sec31b, Selenbp1, Selenop, Sema3d, Sema3f, Sema3g, Sema4a, Sema4b, Septin12, Septin4, Serpina3h, Serpinb6b, Serpine1, Sertad4b, Sertm2, Sez6l, Sfmbt1, Sfmbt2,
Sfrp4, Sfta3, Sgcg, Sgip1, Sgo2b, Spp1, Sh2d3c, Sh2d4a, Sh3bgrl2, Sh3tc1, Sh3tc2, Shc3, Shd, Shisal2a, Shisal2b, Shtn1, Sidt1, Siglec15, Silc1, Six1, Six3os1, Skap1, Slc10a6, Slc12a5, Slc13a5,
Slc15a1, Slc15a2, Slc16a12, Slc16a8, Slc17a7, Slc17a8, Slc17a9, Slc18a2, Slc19a3, Slc22a4, Slc24a1, Slc24a5, Slc26a4, Slc26a5, Slc26a6, Slc27a2, Slc27a6, Slc28a1, Slc2a6, Slc30a10, Slc34a1, Slc34a2, Slc35c1, Slc35e4, Slc37a2,
Slc38a11, Slc39a4, Slc43a3, Slc44a3, Slc45a1, Slc46a2, Slc49a3, Slc52a3, Slc5a1, Slc5a11, Slc5a8, Slc60a1, Slc60a2-ps1, Slc67a1, Slc68a1, Slc6a1, Slc6a12, Slc6a13, Slc6a14, Slc6a2, Slc6a20a, Slc6a3, Slc7a4, Slc8b1, Slc9a3,
Slc9a4, Slco1c1, Slco4c1, Slfn9, Slitrk2, Slitrk3, Smc1b, Smco2, Smim1, Smtnl1, Smyd5, Snora52, Snora61, Snora65, Snora68, Snord110, Snord12, Snord17, Snord1c, Snord35a, Snord42a, Snord52, Snord96a, Soat2, Sod3,
Sorbs2, Sorbs2os, Sost, Sowahd, Sox14, Sox1ot, Sox6, Sp7, Spaca1, Spaca7, Spag1, Spag16, Spag17, Spag6, Spag8, Sparcl1, Spata18, Spata32, Spata4, Spats1, Speer5-ps1, Spef1, Spef2, Speg, Spesp1,
Spink2, Spink4, Spmip4, Spmip5, Spo11, Spock2, Spock3, Spon1, Sppl2c, Sprn, Sptb, Sqor, Srd5a2, Srl, Srpk3, Srpx, Srrm4, Srsf12, Ssc4d, Sst, Sstr5, St6galnac2, St7, St8sia5, Stab2,
Stard13, Stard8, Steap2, Steap4, Stk33, Stkld1, Stmnd1, Ston1, Stpg4, Styxl2, Sult1a1, Sumf2, Sun3, Susd1, Susd4, Svop, Syne4, Sypl2, Syt15, Syt17, Syt2, Syt4, T, Taar3, Tacc2,
Tacr1, Tacr3, Tagln, Tas1r1, Tbc1d10c, Tbc1d30, Tbc1d9, Tbrg3, Tbx20, Tbx21, Tbx6, Tbxas1, Tcaf2, Tcf15, Tcf7, Tcim, Tcp11, Tdo2, Tdrd1, Tdrg1, Tdrkh, Tekt1, Tekt2, Tekt3, Tektip1,
Tektl1, Tenm2, Tesmin, Tex14, Tex26, Tex54, Tfap2e, Tfcp2l1, Tff3, Tfpi2, Tgm2, Tgm5, Tgm6, Th, Tha1, Themis2, Thnsl2, Thrsp, Thsd1, Thsd4, Thy1, Timp1, Timp4, Tinagl1, Tjp3,
Tlcd4, Tle6, Tll2, Tlr12, Tlr2, Tlr3, Tlr4, Tlx1, Tm4sf4, Tm6sf2, Tmc3, Tmco4, Tmem114, Tmem125, Tmem130, Tmem132cos, Tmem132d, Tmem139, Tmem140, Tmem150c, Tmem163, Tmem176a, Tmem178b, Tmem179, Tmem212,
Tmem221, Tmem229a, Tmem232, Tmem255b, Tmem268, Tmem269, Tmem35b, Tmem37, Tmem40, Tmem72, Tmem74b, Tmem8b, Tmem91, Tmod1, Tmod2, Tmprss4, Tmprss7, Tmub1, Tnf, Tnfaip2, Tnfrsf11b, Tnfrsf13c, Tnfrsf18, Tnfrsf19, Tnfrsf23,
Tnfrsf25, Tnfrsf8, Tnfsf10, Tnfsf13b, Tnfsf15, Tnfsf18, Tnfsf9, Tnip1, Tnn, Tnnt3, Tnp2, Togaram2, Tomm20l, Tomm6, Tox2, Tpbgl, Traf1, Trak1, Trappc6b, Trh, Trim14, Trim15, Trim16, Trim17, Trim25,
Trim50, Trim71, Triobp, Trp53cor1, Trp63, Trpa1, Trpc4, Trpc6, Trpm2, Trpm5, Trpm6, Tsc22d3, Tshr, Tspan12, Tspan7, Tspo, Tspoap1, Tssk6, Ttc12, Ttc23l, Ttc29, Ttc38, Tti1, Ttll6, Tubb3,
Tvp23a, Ube2l6, Ube2u, Ucn, Ucp1, Uhrf1, Umodl1, Unc5cl, Upb1, Upk3a, Upk3bl, Urah, Ush1g, Usp44, Usp49, Usp54, Vamp8, Vat1, Vax1, Vax2, Vcam1, Vdr, Vgll2, Vnn1, Vsir,
Vsnl1, Vstm4, Vwa2, Vwde, Wasf3, Wbscr25, Wdr72, Wfdc1, Wfdc6a, Wnt1, Wnt3, Wnt8a, Wnt9b, Wscd1, Wscd2, Wt1, Xpnpep2, Ypel4, Zap70, Zbtb18, Zbtb8b, Zc3h12a, Zc3h12d, Zcchc13, Zeb2os,
Zfp13, Zfp488, Zfp493, Zfp52, Zfp575, Zfp583, Zfp646, Zfp648, Zfp709, Zfp710, Zfp747l1, Zfp819, Zfp92, Zic5, Zmat4, Zmynd10, Zmynd15, Zmynd8, Zp2, Zpbp, Zpbp2, Zscan2, Zscan22, Zswim2
